Gene list: meiotic cohesin complex
Species: Homo sapiens
Database: Harmonizome dataset GO Cellular Component Annotations 2015
Description: A cohesin complex that mediates sister chromatid cohesion during meiosis; has a subunit composition distinct from that of the mitotic cohesin complex. (Gene Ontology, GO_0030893)
Link: http://amigo.geneontology.org/amigo/term/GO:0030893
Set type: cellular component

Genes (7):
RAD21, REC8, SMC1A, SMC1B, SMC3, RAD21L1, STAG3
